positive regulation of reproductive process
Homo sapiens, Gene Ontology annotations

Any process that activates or increases the frequency, rate or extent of reproductive process.

Identifier: GO:2000243
Parent terms: is a positive regulation of biological process; is a regulation of reproductive process
Regulates: positively regulates reproductive process
Child terms with annotated genes: positive regulation of meiotic cell cycle (18); positive regulation of ovulation (2); positive regulation of penile erection (3); positive regulation of oocyte maturation (2); positive regulation of trophoblast cell migration (7); positive regulation of flagellated sperm motility (15); positive regulation of sperm capacitation (2); positive regulation of meiotic DNA double-strand break formation (1); positive regulation of synaptonemal complex assembly (1); positive regulation of meiotic chromosome separation (1); positive regulation of fertilization (5); positive regulation of gonad development (8); positive regulation of male germ cell proliferation (1); positive regulation of acrosome reaction (10); positive regulation of acrosomal vesicle exocytosis (2); positive regulation of antral ovarian follicle growth (1)
Aspect: biological process
Evidence codes: IEA electronic annotation

Genes annotated directly (2):
- PRSS37 (serine protease 37): involved in, IEA
- PRSS58 (serine protease 58): involved in, IEA

Further genes annotated to more specific terms (66):
- CITED2 (Cbp/p300 interacting transactivator with ED-rich tail 2)
- OXT (oxytocin/neurophysin I prepropeptide)
- RAD51AP1 (RAD51 associated protein 1)
- RBM46 (RNA binding motif protein 46)
- SRY (sex determining region Y)
- ZP4 (zona pellucida glycoprotein 4)
- RNASE10 (ribonuclease A family member 10 (inactive))
- PGAM4 (phosphoglycerate mutase family member 4)
- CCDC87 (coiled-coil domain containing 87)
- REDIC1 (regulator of DNA class I crossover intermediates 1)
- DEFB1 (defensin beta 1)
- FAM170B (family with sequence similarity 170 member B)
- NPM2 (nucleophosmin/nucleoplasmin 2)
- STRA8 (stimulated by retinoic acid 8)
- GLRA1 (glycine receptor alpha 1)
- INSR (insulin receptor)
- TACR1 (tachykinin receptor 1)
- PLA2G10 (phospholipase A2 group X)
- DHX37 (DEAH-box helicase 37)
- CDC25B (cell division cycle 25B)
- MEIOC (meiosis specific with coiled-coil domain)
- SMURF2 (SMAD specific E3 ubiquitin protein ligase 2)
- CFAP69 (cilia and flagella associated protein 69)
- MAPK15 (mitogen-activated protein kinase 15)
- OOEP (oocyte expressed protein)
- ACVR1B (activin A receptor type 1B)
- NR5A1 (nuclear receptor subfamily 5 group A member 1)
- PRDM9 (PR/SET domain 9)
- AGO2 (argonaute RISC catalytic component 2)
- CACNA1H (calcium voltage-gated channel subunit alpha1 H)
- ANKRD31 (ankyrin repeat domain 31)
- TAC3 (tachykinin precursor 3)
- MEIOSIN (meiosis initiator)
- APELA (apelin receptor early endogenous ligand)
- HYAL3 (hyaluronidase 3)
- IRGC (immunity related GTPase cinema)
- P2RY1 (purinergic receptor P2Y1)
- VEGFA (vascular endothelial growth factor A)
- NPR2 (natriuretic peptide receptor 2)
- C1QBP (complement C1q binding protein)
- CDC25C (cell division cycle 25C)
- ADAM7 (ADAM metallopeptidase domain 7)
- SIRT2 (sirtuin 2)
- IQCF1 (IQ motif containing F1)
- INHBA (inhibin subunit beta A)
- WT1 (WT1 transcription factor)
- TAC4 (tachykinin precursor 4)
- TMPRSS12 (transmembrane serine protease 12)
- TACR3 (tachykinin receptor 3)
- CIB1 (calcium and integrin binding 1)
- BNC1 (basonuclin zinc finger protein 1)
- SYDE1 (synapse defective Rho GTPase activating protein 1)
- SOX9 (SRY-box transcription factor 9)
- LHFPL2 (LHFPL tetraspan subfamily member 2)
- EDNRB (endothelin receptor type B)
- YTHDC2 (YTH N6-methyladenosine RNA binding protein C2)
- RETN (resistin)
- TACR2 (tachykinin receptor 2)
- PRDM14 (PR/SET domain 14)
- ZFPM2 (zinc finger protein, FOG family member 2)
- PLCB1 (phospholipase C beta 1)
- TAC1 (tachykinin precursor 1)
- ZP3 (zona pellucida glycoprotein 3)
- CDC25A (cell division cycle 25A)
- INHBB (inhibin subunit beta B)
- CCR6 (C-C motif chemokine receptor 6)
